Organism: Homo sapiens
Source: ChEA3 tissue library, urinary
Content: genes co-expressed with the factor in samples of this tissue

Co-expressed genes (300):
MTSS2, CPNE7, CBX8, ARFGAP1, TPRA1, RBCK1, QPCTL, AC093838.4, ACD, RP4-669L17.8, PCSK9, PRSS53, IRX4, TEX19, SLCO4A1, TAFAZZIN, TNFSF9, SLC22A31, ICAM5, PRKRIP1, CRTC2, QSOX2, SLC75A1, DNM1, RTN4R,
HCG4B, IGFN1, RASD2, USP36, TMEM86B, SLC43A3, CTD-2192J16.22, A3GALT2, FHOD1, SMC1B, PRKCSH, TMEM259, AMPD2, ZSWIM4, GPC2, RCE1, CLASRP, DCAF15, CDK11A, RP11-274B21.3, HLA-K, ADM5, GMEB2, ACTG1P4, IL23A,
MGAT5B, NPDC1, FOXE1, ADCK5, FBXL6, MNMIP1, MEIS3, DAGLB, NLGN2, ZDHHC7, MIIP, ZNF783, CHTF18, STAG3, NFKB2, CNTROB, KLHL17, HSF1, KREMEN2, MXD3, GNB3, LTBP4, ZNF692, CEP131, TRIM46,
SNAPC4, C1orf159, TLE1, FKBP10, ZNF579, CEP250, LPAR2, CALR, CHKB-CPT1B, HLA-H, GS1-393G12.13, AKAP17A, ASXL1, WASH7P, MEF2B, ARHGAP40, CPNE1, STARD3, SEZ6L2, RTEL1-TNFRSF6B, CCHCR1, UCKL1, ITGA3, MAP2K7, RP11-100G15.7,
CDK11B, STX1A, GTF2IRD1, NRM, TOP3B, P3H3, CORO6, CAMK2N2, MAFG, OSBPL7, SPEG, ATP13A1, SYCP2, HDAC10, YJU2B, DLL3, XAB2, DENND4B, SPATA2, WFDC3, TMEM39B, ABCA7, CPSF1, NELFA, ASIC1,
MAMSTR, PNKP, IRF3, CACNB1, ADRB2, FOXO6, NPC1, TOP3BP1, RP11-302I18.1, TNFRSF18, HM13, GGT7, DDX27, SLC66A1, BUD23, TM9SF4, PCSK4, SREBF2, TMEM74B, TRMT1, C10orf55, RHPN1, LONRF2P1, SMPD4, ALG3,
WFDC10B, LEMD2, LENG8, ZFYVE27, ZMIZ2, REXO1, SF3A2, ANKZF1, FGF17, PCED1A, MOGS, SART1, ISM1, MED25, LRRN4, HSPA5, RP13-608F4.5, EFHD2, ASAP3, MAPK8IP3, NCLN, DDX31, MDGA2, NSUN5, MAPK12,
CDC37, ASIC3, RP11-152F13.10, XRCC1, IGSF8, SLC16A3, CIZ1, MLPH, ATG4B, YBX2, PLEKHG4, GPAT2, CSNK1G2, TPCN1, LRSAM1, BICRA, GUSB, ZNF335, TRIP10, NSUN5P2, DPH7, FBXL12, YJEFN3, TDRD9, OTX1,
SBNO2, SCX, LRRC20, OGFR, LRRC8E, SIN3B, RP11-274B21.4, STK32C, ITPKA, MAP3K14, MUS81, CEBPB, ANKRD13B, KLF16, NPHP4, CARD19, DRC10, GBA1LP, NPIPA7, SRRT, SPACDR, MPP3, ZC3H18, LMF2, ULK1,
PIAS4, PPP2R3B, ZDHHC8, UNC13A, MTCYBP16, DAPK3, AGAP3, AGRN, SIRT6, FZD2, SSBP4, GIGYF1, FAM156B, PLXNA3, NPTXR, INHBE, AC243687.1, HGS, SLN, BRME1, CWC25, PIDD1, IZUMO4, ATXN2L, RPS20P33,
FO538757.1, RAD9A, ZNF865, NUMBL, SUPT5H, TRABD, ACTR5, CCDC136, SMARCA4, AGER, GPR156, ENTPD6, CNTNAP1, AKAP8L, EGFL8, CLEC11A, FGFR1, NDOR1, LL0XNC01-240C2.1, TACC3, HKDC1, LDLR, CYCSP28, CLSTN1, PPP6R1,
TJAP1, KCNS3, EBF4, POLRMT, GTPBP2, TMEM44, CC2D1A, GRIPAP1, DXO, PDIA4, CPD, SLC9A5, PRPF6, HSD17B7P2, USP20, CDK10, AUP1, EEF1A2, YTHDF1, MAST2, GDI1, TRIM11, TBC1D3L, DDX39A, SOX12

Transcription factor: PBX4 (PBX homeobox 4)
